Organism: Homo sapiens
Source: GTRD 20.06 (part 3 of 3)
Method: at least one ChIP-seq meta-cluster of the factor in the promoter, -1000 to +100 bp from the transcription start site

Bound genes, continued:
EEFSEC, NADK2, SLC36A1, NKIRAS1, RMDN1, ENSG00000169093, ZFP37, SPAG1, ABRAXAS2, ACIN1, HADHA, TRIM62, RAB11B, ZBTB17, MRPL50, USP45, NEMP2, MCTP2, ARHGEF12, INPPL1, UBA2, STAT5B, MIR6853, GCAT, RBM12B,
SBNO2, CCNG2, ACP1, SHC2, EHD4, COMMD3, ENSG00000279742, SIRAL1, CDV3, TIMM10, ENSG00000280571, ZHX1-C8orf76, FGFR1OP2, HAAO, CDK13, NTAQ1, GRB2, MRPL42, CDC25B, CDC37L1, GSAP, ZNF70, ZNF148, SNORA24, RPS6KA1,
RAB3C, MBD2, TREX1, MUS81, TXNIP, SNHG3, TTC4, CITED2, ENSG00000260430, WWP2, ENSG00000204060, ZSCAN29, DHX36, TOR2A, AC108134.2, KCTD3, NCOA3, ENSG00000251680, KNSTRN, KHNYN, SLTM, PCNP, TRIM26, KYNU, MPRIP,
CLDN16, ENSG00000253320, LINC01126, TMEM216, ENSG00000265758, MLLT1, FAM86B3P, GRM2, TSKU, HOXA4, DHODH, CIMIP2C, MARCHF5, SMPD3, CARMIL2, NAT14, KCNAB2, SLC27A5, USHBP1, ENSG00000231304, MAHAC, IREB2, ZFAND3, RXFP3, SOWAHC,
ING3, FPR1, MRPL48, TACO1, ENSG00000186854, ENSG00000230530, STN1, GSE1, AC010719.1, TMEM64, LOC124900275, SLC19A1, DDIT4, TFDP2, HRCT1, AUTS2, INO80B, DOP1B, LINC02280, CDIP1, PCTP, OMA1, IMPDH2, KIF2A, EIF4A1,
PSMB4, SLC35E2B, EFTUD2, RAG1, ZNF692, TZMP1, C1QL4, NECTIN3, PEBP4, ENSG00000224680, CAPN1-AS1, TMEM128, NAA20, PPM1B, PAQR9-AS1, RPS8, ENSG00000253445, LBX2-AS1, DZIP3, ENSG00000230021, FRS2, TIPIN, LINC01962, NUDT2, NDUFB5,
PRKAG1, MED17, CLK3, ADAM17, ENSG00000111671, ACBD7, THNSL1, RPS10-NUDT3, ZBTB14, AL139230.1, PSMD8, NUDT8, DCBLD1, ANKRD36B, ENSG00000267280, RRP8, DNPH1, ENSG00000218617, ISG20, HSPD1, ARF1, ENSG00000148362, USP7, AL031665.2, RALGAPA1P1,
CCDC102B, AC233280.1, TRIM13, ZPLD2P, LINC02777, MAP4, ZNF524, ENSG00000229931, TTC5, PRMT3, EXTL3-AS1, ENSG00000229947, SHANK2, PRKAA1, MAU2, MED24, MMUT, CYP24A1, SMC2, ZFP69, MIR7977, STPG1, AC084809.1, ZNF292, TTLL11,
GATC, RAB17, MRPL51, RUSF1, NDUFV2, PAK2, FBXW5, TCF7L2, NICN1, ZNF786, CAMK2G, OPRM1, RNU4-2, INPP5B, GALK2, CDK8, MDP1, MSANTD2, FEZF1-AS1, CYP4F12, NPIPB2, IFT38, TAF4, LINC01607, GDF15,
TSN, FRAT1, ENSG00000232202, INTS4, MED30, WDR36, PLBD2, CFAP43, VCPKMT, PDE4D, GNG4, SMAD3, MIR1302-3, LOC107986277, TIMM44, EHD1, ENSG00000272172, TOR1AIP2, CSTB, ENSG00000243225, CHMP4C, FBXL5, LOC100128362, DHX30, YLPM1,
ZNF582-DT, C11orf52, CCDC42, CD274, KIAA1958, ACP2, LPCAT3, ENSG00000268061, DERA, RGCC, ENSG00000214646, AL023806.1, GLDC, ENSG00000236527, ENSG00000262801, CTSL, TRAPPC2, AC010504.1, PPRC1, DNTTIP2, PRPF3, ASXL2, GPCPD1, ENSG00000238290, PTRH1,
LOC105371773, DROSHA, ALDH3A2, ZC3HAV1, KCTD21, PIGL, GAL3ST1, CRAT, VWA8, KPNA7, ELAVL1, ZNF266, PHLPP2, GAB2, OAF, TMCO1, ZBTB12, LTB4R2, DNER, POLR1H, KDM2A, CNNM3, SIRAL2, CIAPIN1, NOC4L,
LOC124903567, C5orf34, SLX4IP, SCAMP5, CLDN14, RPL18, SRARP, ABHD8, RCC1, KDSR, WAPL-DT, DNAH14, ZNF263, OLFM1, OAT, SLC17A6, PEPD, SIDT2, STK32C, FOCAD-AS1, MYO5C, ENSG00000273004, DPYSL3, HTR5A, LINC01511,
WAPL, IPO7, ZNF500, ENSG00000257800, TCP11L1, ADPRS, NKAIN1, ZNF507, ENSG00000224467, VPS11, CASKIN2, DCAF13, ABCD4, AL390719.2, AL139099.4, STK10, DYNC1I1, NUB1, ZNF639, STK16, TMEM208, NARF, ARID3A, NBPF25P, ENSG00000187534,
LOC124900372, BET1L, TMEM51, PKN2, BMP2K-DT, ENSG00000280303, FTCDNL1, GLCCI1, GINS2, MIB1, CHADL, ARHGAP22, ANKRD20A3P, CXCL12, MTCH2, MARK3, SGK2, ENSG00000180385, RNU6-2, SNORD101, GSTM4, THUMPD3, AC105935.1, HNRNPLL, DDX50,
TTLL1, ENSG00000259577, ZNF304, VGF, SLC16A3, RIOK3, SNX30, SLC25A16, MET, CCDC125, ARIH2, SNX17, SMUG1, FAM187A, LMBR1L, TNFRSF10C, PARN, ENSG00000228903, MMD, ORAI1, FAM234B, ENSG00000228839, CAPZA1, ENSG00000140650, SLC2A4RG,
NUBP1, NHLRC3, ODAD4, DAB2IP, KIAA1217, CEMIP2, RELB, IL40, AP5M1, MRPL36, TSEN54, ENSG00000236318, PKD1P6, EHMT1, AUP1, AL731577.2, CKS2, APPBP2, GATAD2A, NOC3L, ARHGAP45, MAPK8, SHOC2, ARID1B, DDX39A,
ENSG00000258677, RIPK2, DCAF11, PLS1, KLHL20, KCNK12, PDIA3, PARD3, MAML3, F5, BCAN-AS2, GLYATL1-AS1, DLG2, ADCK1, NPTN, DOCK6, ZBTB35, ALKBH4, GPR162, GPR3, SYT7, GNAI2, NSMCE2, AC009093.4, ADISSP,
ZEB1-AS1, NRBF2, SOX2-OT, CALM1, MOV10L1, PDZK1, TRAPPC9, HNRNPA0, ZNF398, TTC14-DT, BMP4, LOC124902108, BPIFB2, LOC105371240, KANSL1L, EZH1, ZBTB9, NUFIP2, UBE4B, LTBP4, WIZ, VWA8-AS1, PDE11A, GLRA1, NEMP2-DT,
AKAP1-DT, DVL2, INHBE, ENSG00000259784, ENSG00000230385, IFITM2, SLC16A6, DARS1-AS1, DDX11L5, MOB3A, CIZ1, JRKL, ENSG00000238166, RIC8A, MT-TF, MOK, MYH9, MRPS31P5, FBXW8, ENSG00000144455, GLIS2-AS1, C10orf88, EPHB4, AC127024.3, ENSG00000245750,
ASGR1, CAMKMT, CISD1, ENSG00000184220, PEAK3, TUT4, CS, RMND5A, EXOC4, ENSG00000266929, WWOX, RXRB, HOXA6, LRRC51, ZNF92, ANKRD50, FBXO38, IRF2BPL, SAT1-DT, NRBP2, MGST2, CTDP1, FDX2, CSAD, HSD52,
AC127024.2, SPOCD1, DZIP1, CNOT1, ENSG00000256164, SMARCA4, SART1, ENSG00000249240, BHLHE40-AS1, LARP1B, MPIG6B, EIF3E, CACNA1H, RRAGC-DT, CDK5RAP1, EIF3B, DCXR-DT, GOLGA8A, TASOR, AC002470.1, NANOS2, IL4I1, CCDC85A, CNIH3, CEP350,
UBE2V2, FBXO7, PFKM, NORAD, PGM3, SLC22A10, RWDD4, FKBP5, GOLGA7B, PHYHIP, SCP2, C6orf136, OAZ3, SHISA5, RND1, LINC01359, AC008592.2, TMTC2, PAK4, PXMP2, ADPRHL1, TESK1, UBA1, MAP2K3, P4HB,
PRRG2, ENSG00000265342, SURF2, CCDC77, GLRX2, CLNS1A, C5orf22, CEP76, EIF3F, B9D1, PUM3, STXBP5, ERBIN, TIAL1, SPAST, HTRA2, H1-0, LITATS1, ALAD, BUD13, DCAF1, CYB5R4, FER1L4, ZNF205, NFU1,
AC078802.1, FKBP1A, STEAP2-AS1, ENSG00000282870, DMTF1, MCOLN1, CFAP418, SUPV3L1, SOCS3, AL450468.2, COPB1, NLE1, MYO18A, FSAF1, ANKRD37, KCTD13, TRIM24, REXO4, RARS2, LLGL2, RPS27L, DUS4L, ENSG00000230647, LYNX1, RGL2,
CRYBB2P1, STAT6, SORBS1, SNX19, MRPL21, ALG11, PHPT1, EXOSC6, AP2B1, ACOT1, MED18, SLC34A3, Z82244.2, RPS17, ABLIM3, ASPHD1, YBX3, MIS18A, TUBGCP4, ROBO3, DTWD2, FOXRED1, BIRC6, CZIB, TYMS,
RABAC1, MYO1E, CEPT1, ARMC5, KAT2A, YWHAEP7, DHRS4L2, LOC101927609, GRM1, RNU6-728P, MEX3D, ZFR, SEZ6, NEK2, PRKDC, DOK4, RBM15, FLNA, GANAB, SAR1A, ENSG00000230731, ENSG00000261071, MAP4K3-DT, LOC124900217, POLR3E,
ZNF280C, AP003128.1, DPH5, NSFL1C, SLC51B, GPRC5B, ENSG00000228624, NPL, LOC124906712, ENSG00000224786, SETD5, CYP2R1, INTS12, CDC42SE2, NDUFV3, IL10RB, DDX56, API5, LINC01140, C1GALT1C1L, ENSG00000197670, ZNF227, HDHD2, ENSG00000252192, COA6,
SUPT5H, EHD2, APOA2, MIR5707, MROH8, LRMDA, SH2B1, HYAL4, LNC-LBCS, LOC101926907, SHPK, LNPEP, LITAF, TIGD5, MARK4, FDPS, RPL23, MRPL58, SLC45A4, DRG2, GSTA4, ZNF853, NCEH1, RHOBTB2, TMEM101,
TMEM129, EMX1, IGHMBP2, ENSG00000234688, CCDC88B, SDAD1, PTPDC1, HHATL, PDK2, AC015802.5, KLLN, CENPU, PREPL, POLE4, DCK, NCOA7, UGCG, WWTR1, METAP2, PDE2A-AS1, HES1, CCDC150, DNAAF8, SKIL, TMEM14A,
HIGD1A, TECPR2, RNF146, MTHFD1L, ZMAT3, RFK, ENSG00000269476, CIAO3, SDCBP2-AS1, ENSG00000224032, ENSG00000268400, AADACP1, SHKBP1, SCLT1, TBC1D2B, XPA, MYL12B, NCK1, ZNF792, TP53, ABR, ENSG00000237980, PHF13, ENSG00000256632, ADD3,
MBTD1, SRM, SLC12A6, PHB1, STARD9, TRAPPC5, ENSG00000260729, PIGX, GPR158, ENSG00000274086, B4GALT3, PARP10, LSR, ITFG1, C1GALT1, TRAPPC3, MAP4K3, FMR1-AS1, STK25, FAM24B, AC134772.1, CAPN10, DNM1L, RAD21, AC091271.1,
CLMN, CNOT6L, PARP9, ZNF134, RHOB, PXN, IDH3A, SPAG16, FANCB, RFC3, F7, NDUFA6-DT, PGM2, ZNF692-DT, ETS2, PGRMC1, MIR3195, DEFB1, SNORD43, C10orf143, USP35, EFL1, TXNDC15, H1-10, ANKS3,
RTN4, SH3TC1, BLOC1S2, CFAP53, MKRN1, ALKBH2, ORC5, MIR759, FAM169A, PER2, BIN3, RNF166, ENSG00000204709, IL13RA1, CD37, GLYR1, SPOP, HIRA, ENSG00000279799, AC211476.2, BCAS1, EBNA1BP2, ENSG00000256100, NOMO3, ZSCAN12,
ENSG00000196096, CSTF3-DT, ZNF670, LINC01285, RRAGC, DSCC1, ENSG00000272438, ENSG00000280893, ZNF606, POLR2L, EXOSC1, SPACA5, CHORDC1, TRADD, MIEF1, TBC1D2, PNRC1, RHEBL1, SSC4D, ENSG00000238058, ENSG00000257252, METAP1D, PPP4R3B-DT, KLHL11, IPO9-AS1,
CNPPD1, ENSG00000279283, SAA4, ENSG00000283580, FDXACB1, TASOR2, KLHL12, TSPYL2, NSUN5, APOB, MRPL40, NSD2, AL731684.1, CPEB3, MACIR, SPHK1, UHMK1, ITGA2, SINHCAF, MRPL45, CMC1, ZFP62, ING2, ATP6V1G2-DDX39B, RPS6KL1,
ENSG00000246250, H4C8, HYCC2, KANSL3, APOO, AKAP1, AC100778.3, RNF115, SMOX, FADS2, MIPEPP3, STX10, NDUFV1, PLEKHA3, ANKRD11-AS2, EXOSC10, UGGT1, HIGD2B, ANXA2, COG6, FAM120B, YIPF7, SERP1, ESCO1, ORC3,
KRTDAP, UXT, ENSG00000256594, PYGO2, DCXR, CHAMP1, SDE2, SNHG8, JPT1, NUBPL, ZNF225-AS1, FAM21EP, C1orf74, CHD9, XRN2, NLRP1, PIP4P2, MTIF2, GTF2IP4, SAAL1, ARHGEF17, ENSG00000226580, FLJ38576, PARPBP, XYLB,
LMNB2, LSS, UBL7, RPL17, XTBD1, LOC105372165, MT-RNR1, TPRKB, MAP2, AGAP1, FBXL15, RBM38, ENSG00000259687, SDC1, UBQLN4, ARHGAP17, NOL10, MIGA1, KLF16, RPS20P29, PEX12, CUL4A, BICRA-AS2, CABIN1, GOLGA3,
ARHGAP40, AL021878.2, ZNF546, CTSA, NDUFC2-KCTD14, BCAT1, SPRY2, MRPL39, TMEM41A, ENSG00000240216, STYK1, BORCS5, MEF2A, SANBR, DIS3, ANAPC5, AL356441.1, ACOX3, AC010198.1, RSBN1, TNK1, AOPEP, NUDCD3, RASGRF1, MORC2,
PNPLA3, LINC01864, ADAM22, SMOC1, HID1, SIRT6, LAMTOR3, PITX1, SUPT4H1, LOC124904686, FAM151B, HINT1, DGKD, UBALD2, F10, PKN3, RFC5, FRG1BP, ZNRD2, ZSCAN16-AS1, MCRIP2, PPIH, ZFP36L2, ITCH, RPSA,
TUBG2, ENSG00000272647, LIMK2, CISD3, RPS6KB2, TEN1, ATG13, SIRPA, ETHE1, LONP2, DNAAF4-CCPG1, ASB7, FBXO43, CRK, SOCS7, KRR1, REV3L, ENTPD6, LFNG, RNF6, ENSG00000273155, HCG18, ZFX-AS1, GNB2, C2orf69,
PRMT5, MTBP, R3HDM2, BSN-DT, SLC29A2, EIF3A, RMC1, MLXIP, ATP6V0A1, AL138885.2, ATOX1, FBXL18, ETFA, FER, SEMA3B, PNRC1-DT, ENSG00000255517, INTS7, HNRNPU, MYH10, AC079174.1, CTNNBIP1, MND1, ARHGDIA, S100A13,
EMG1, DPM2, HM13, PDXK, MTHFS, RTF2, MIR4437, ZNF337-AS1, YIPF3, SMARCAD1, KDF1, KLHL22, RNH1, CDC34, UNC79, ENSG00000227775, TCHP, TMEM9B, PIK3R1, P2RX6, CPD, FAM20A, LOC100288637, LRP4, SLC22A11,
OGT, VAPA, MEAF6, AL356488.2, UAP1, ABCB9, FNDC3A, LPAR6, SERPINA1, REPS1, EIF5, DOCK4, ZMPSTE24, SUGP1, VAMP1, TUBA1A, CCAR2, ZNF747, WASHC4, GMEB2, STIM2-AS1, ENSG00000236352, FRG1HP, SLC12A1, CBX4,
NCBP1, ENSG00000258924, MEST, KMT5B, MBD3, AZGP1, CCDC71, AC137590.2, GRK4, MB21D2, SLC2A1, PDAP1, MCM3AP-AS1, COL6A4P1, POLI, GRSF1, MED8, ENO1-AS1, MAP2K2, RGR, TMEM266, ENSG00000260714, UBE2Q1, XPO7, NMB,
AC246785.3, MIR17HG, MRPS18A, NMT2, SLC22A23, ZNF236-DT, ENSG00000272081, USPL1, HOXB5, HERC1, VEGFA, EXD1, PRH1-PRR4, RABEP1, DPH7, RUVBL2, AL732314.6, CHD4, ENSG00000273341, POLN, YARS1, MRPS15, PSRC1, AIRIM, GPKOW,
HMGCL, GPN2, MVB12A, TP53I11, EIPR1, PUM2, DSC2, ANKRD54, ENSG00000264630, SPATA20, A2M, PPP6C, AP001267.1, PIGB, ENSG00000253603, ANKRD36C, MRPL18, TXNRD3, ENSG00000259349, AC242426.3, HSD17B2, C2orf76, ZDHHC23, AP4B1, RNF138,
SRGAP2, CDK5RAP2, ZHX1, HARS1, ENSG00000235010, FAM47E-STBD1, ENSG00000260285, FMO4, AC084125.1, CP, PIGO, FOSL1, USH1G, KLHL9, RN7SL521P, ADPRM, MRPL13, LTN1, ZNF2, MARCKSL1, CNKSR3, CCDC192, P4HA2, PARM1, SMIM15,
NME6, SYTL1, ENSG00000276141, AC092944.1, MRPL11, PSMA2, MEF2D, HNF4G, DBI, SLC25A23, DDB1, MCMDC2, CPEB2-DT, AC016027.1, GPATCH4, GTF3C3, DEPDC1, MKI67, CYREN, IPO9, AC020931.1, TMEM268, ENSG00000272146, ENSG00000236307, PWWP2B,
ANKRD39, ENSG00000264772, WDR70, SLC17A9, CEP83-DT, PSMG2, STIM2, OSBP2, DNAAF10, HMGCS1, AL357314.1, AC137630.3, SEC62, EIF3D, SMIM29, STK38, APBA3, KDM3A, OCEL1, SMPDL3A, ARPC1B, ZWINT, MIR191, RAPGEF1, HCG15,
SPIN2B, CDC14B, ATF4, NUS1, RNU6-1106P, PLXND1, SETDB1, ZC3H7A, LMF1, BAIAP2-DT, KCNQ2, LPGAT1-AS1, FAF2, NLN, POU2F2, LUC7L, ENSG00000238279, B4GALT7, ZNF514, CNTNAP5-DT, HDDC3, ABI2, LINC02256, LDAH, NFKBIA,
MIR5091, GTF3C6, AC126755.3, CLCN7, SLC2A11, WFDC3, ENSG00000272931, SLC8A2, PDK4, EXOC2, TERF1, F12, ZNF121, ENO1, RO60, ENSG00000260475, PAXBP1-AS1, LPXN, GPSM2, ADSS1, ZSCAN25, ETV4, CTXN2, ARL2BP, SPHK2,
ZDHHC18, HSPE1, RP2, GLCE, LOC124906194, TGFBI, ABCC12, ICAM4, LRR1, SCOC, PRORP, MED23, PACRG, PIKFYVE, MISFA, DONSON, EEPD1, RAB11A, CDK11A, BLOC1S1, CES2, ABT1, SGO2, CEP250, PTGES3,
LIPT2-AS1, STX12, ATL1, RNU5E-1, P4HA1, ABHD10, TLL2, COA5, ENSG00000267385, DYRK4, PAN2, ZDHHC8BP, LRRC27, CFAP20, ENSG00000146147, CPLX2, GLUL, CIDEC, TBCB, ENSG00000227398, NELFE, TNS1, JAG1, ENSG00000256566, ENSG00000139323,
CATSPER2P1, PSMA3, EIF1AX, BX323046.1, ZRANB2-DT, ENSG00000233975, PXK, FARP1, TM2D1, DPH5-DT, IGF1R, RGS5, DGCR6L, EGLN3, PSMD12, IER2, CPNE8, CDK2, BCDIN3D, KLHDC3, NSUN3, PIGT, SPTY2D1, GABRE, ZDHHC6,
ENSG00000260148, TEX10, FKBP1B, PTK7, VAMP7, HEXA, PPT2, PSMG3-AS1, RNF41, INSR, TMED9, AL136131.3, SKAP2, TRAPPC10, PPP1R3B, LINC01829, SUGT1, ENSG00000268510, MRFAP1L2, CEMIP, RND3, FDX1, MRPL38, DBIL5P, LINC01775,
ERN1, INTS5, UBE2J1, IL23A, NGLY1, ENSG00000182621, BIN1, SMARCA1, ACAD9, TOP1, NHLRC1, PCSK1, TEF, ENSG00000272677, SSTR5, RWDD2B, ZNF300, ACOX1, ZBTB42, ZBTB18, AC016257.1, SNX13, RNU2-2, DNAJC1, IL17RC,
SPECC1, CASC3, PAFAH2, AC126763.1, DENND2B, ENSG00000233797, ENSG00000272969, HARBI1, SLC25A32, NEDD4, NABP2, ZBTB49, SUN3, ANGEL1, TPP1, FAM151B-DT, UBL3, ARL4A, NSUN2, ATP6V0D1, SMG1, TANGO2, CXADR, SF3B4, AL049597.2,
RN7SKP92, MRPL9, ENSG00000251682, SYT8, NFAT5, AC013762.1, PPAN-P2RY11, TIMMDC1, EFCAB14, ENSG00000242797, USP54, TSEN15, PPA2, LSM11, ATP5MC2, LINC02363, ZNF766, CBLL1, VESTAR, HLA-DMA, RNF187, RABL2A, RERG, INTS1, YKT6,
GLRX3, NOXO1, ENSG00000253428, SDF2, ZNF706, UNC50, KANSL2, KARS1, SDC2, ATP5F1A, ENSG00000231187, HSD17B7P2, RRP1, ABHD17B, OTUD6B-AS1, PIEZO1, GEMIN7, IVNS1ABP, AC135048.3, BAZ1A-AS1, ABHD18, RIF1, TMC6, ACOT7, GGPS1,
ARMC6, ENSG00000263627, PTDSS1, STMP1, IL6R, GTF2A1-AS1, SDK1, CCT8, QRICH1, PUM1, ENSG00000281126, EIF4EBP3, HSPB9, RBM18, POP1, STAM, POMT1, ACBD4, FAS, MIR3180-5, MIR6081, NUP160, NOD1, EFCAB13, TOB1-AS1,
SKI, EPHX2, ELOVL2-AS1, OGDHL, CLUL1, RHOG, ARF6, AL161668.1, STARD6, NOSIP, C8orf82, CCT6A, DGCR8, USP43, IDH1, MRPL32, TTC38, DCTN2, MRPS2, APC2, IDH3B, HLF, ZNF555, PMPCB, CEP170,
RPS6, RAD54L, MRPS23, ZBTB8A, AGBL2, TSLIG3B, ITGB3BP, ARFGAP2, PSMB9, TBL1XR1, INKA2, COG8, DNASE1, ZKSCAN7, HECTD4, PRTG, AC092120.1, ENSG00000188002, GTF2H2C, ENSG00000230695, CENPS, ENSG00000273106, MYL12-AS1, MFF, CPAP,
SRD5A3, INTS10, ACE2-DT, ZNF644, ENSG00000254854, SEMA3F, IPO8, ACVR1C, TP53BP2, ELP4, AC103952.1, ANKRD20A5P, ADGRG6, COG2, ST3GAL5, PLEKHG2, PPARG, PSMA4, SPRYD4, C2CD5, EGR2, ZFP30, WDR59, GTF2A1, AC093503.1,
PCK2, FKBP15, RPL22L1, CFAP97P1, PIK3IP1, WDR11, NSA2, AC009126.1, LINC02249, RAF1, ENSG00000225511, UBR2, AL355870.1, SMARCD2, CAPRIN2, SPCS2, LOC100652967, SLC36A4, FADS1, CDK11B, ANKRD26, CCDC107, CCNQ, ZNF444, ZBTB34,
SGK1, ZDHHC21, CLPP, RBM27, TDRD3, NPC1, USP2, GPAA1, ST6GALNAC2, MARCHF7, TMEM168, ENSG00000279362, AFF4-DT, LOH12CR2, SACS, LOC124907890, ENSG00000272562, PLK1, FGD4, HTR1A, ODAD3, YIF1A, VPS29, ASAH1, ABCC6P2,
SKIC8, AC025048.1, SORT1, RUNDC3A, CTIF, PARP12, HSPA2, ENSG00000279753, ASNSD1, ETFDH, ZNF548, EARS2, CUEDC2, BEND3, CUL3, KIFC1, ASH2L, RCAN2-DT, CHD6, ZNF558, GLOD4, R3HDM2-DT, FAM76B, SAP30-DT, CHD1L,
DKKL1, SCAND3-AS1, RNVU1-28, GLTC1, ENSG00000254635, YPEL2, ECD, KCTD5, PRPF38A, ENSG00000179362, MAGOHB, EPHA2, EMC1-AS1, ZNF638, LYAR, ATF7IP2, UBA6, GFER, FO704657.1, KDM4D, ETNK1-DT, ZNF589, ENSG00000250061, NUDT16-DT, GCNT1,
LGR4, LCMT1, AZI2, CDC42EP1, LASP1, TPK1, LRIG1, ZFP91, FAM81A, OXSM, PER1, PRICKLE1, SNORD38A, ENSG00000223635, EIF3M, UBXN1, ITM2B, DDX59, BTBD1, ZBED4, TNS2-AS1, CDC16, ARK2N, TCOF1, ACVR1,
NANP, SLC37A4, EAF1, CHMP1B, MIR3912, DSP, SMARCD1, ENSG00000272259, VAC14, CCDC6, RAB11FIP2, BAG4, ARGLU1, SMIM10L1, PGBD4, TRAF3IP2-AS1, EXT1, NEK3, WDR37, ENSG00000248092, ALDH1L1-AS2, ADD3-AS1, IMMP1L, HERC2P2, ADD1,
NSL1, PPME1, MIR7-3, MT2A, RIBC2, RAB3IP, HDHD3, RABIF, MAP3K8, PCNA, SH2D2A, CASP4, SNRPB, PDCD11, RING1, HNRNPUL2-BSCL2, TGOLN2, ENSG00000261423, BIRC5, ISLR2, TRAPPC14, DYNC2H1, MON2, SZT2, FSIP1,
RPL3, SRRM2-AS1, LINS1, PIP4K2C, ENSG00000245958, EIF2AK4, OXTR, ENSG00000204055, APH1B, ITPR1, NUBP2, CHP1, USP30, BMPR1A, PFKL, PVR, ZNF594-DT, SPAG7, ENSG00000220804, EPS8L2, TMED2, MAPKAP1, NAA40, MAN1A2, VPS51,
KLC2, ARRB1, JUN, ZFP36, ZNRF3, LIN9, PLEKHB1, LIPT2, DZANK1, AC005229.4, ENSG00000242242, SUV39H1, PLEC, DLC1, PACRGL, C1RL, SDHAP2, TMEM38A, METTL15, ZBED8L, LOC124903031, NUDT19, PFKFB3-AS1, RNF111, SNAP47,
LCN12, NOXA1, AC004233.2, CCDC7, TNFRSF10A, RPL22, IER3, SMARCC1, PTPRS, ENSG00000254860, DNM1P46, DDX3X, CNTNAP2, IPO4, AK4, RMDN2, NIM1K, ZDHHC1, TTC41P, AC010976.1, NUMA1, ENSG00000282996, ENSG00000279744, CDC37L1-DT, LONP1,
ENSG00000226355, ZFP36L1, BCL7B, KLF5, EXOSC9, LTBP3, UBE2W, SLC35G1, REPIN1, PRLR, CDH24, TOMM22, SRSF3, ASPH, ENSG00000225806, CSNK1A1, ENSG00000224418, SATB2, SCO1, UEVLD, AC254629.1, MAVS, EPG5, NDUFB7, MRPS24,
CES3, ZNF443, APC, ZNF213-AS1, ATG2A, OVGP1, INAVA, BRD3, AP002478.2, BIRC7, EP400P1, BCAS3, VRTN, FXN, ARHGAP25, PATL1, ENPP3, LHFPL5, FAM149B1, CGB1, YWHAQ, ZNF564, RNF220, TRIM44, ENSG00000253133,
GNPDA2, UBE2J2, LRRC1, ISCA2, ENSG00000261884, USP37, USP22, NCOA2, POM121, ENSG00000267278, ACTN1-DT, CCDC18, MAP7-AS1, NUTM2B-AS1, GPX4, KPNA2, AGFG1, ZNF26, ARAP1, SCARNA17, ENSG00000274874, ENSG00000255835, BATF2, ZNF75D, TDP1,
CZIB-DT, AC015912.3, PRRC2A, MICU3, ENSG00000215878, LINC01409, SFN, ERC1, DDR1, POU4F1, ZNF787, AC004771.4, NDUFB10, VWA7, PARVA, GPAT3, PIK3R3, NSD3, FIZ1, GET1, ENDOG, REEP3, ENSG00000251161, HERC4, C5orf24,
UBE2K, CENPL, SBF1, EMC7, KHK, ARHGEF37, SEMA7A, SRSF8, ACAT2, NRIP1, SLC35H1, OXA1L-DT, OXA1L, WEE1, WDR43, TARS2, PLXNA2, TSC1, SNAPC5, USP24, LINC00620, MBD6, CAMK2B, LOC101929609, SGK3,
COPA, TBPL1, HROB, ZNF41, ZNF621, VPS13B-DT, WDR45, PKLR, ZYG11A, BCAR1, STEAP2, B3GAT3, ENSG00000272273, MARCHF6-DT, AL132712.1, PC, LDHD, ENSG00000203804, CADM2, IL5RA, TPM1, STYX, AMER3, PKHD1L1, CCNG1,
BMS1P4, SPSB3, MOSMO, CBS, BBS4, MRPL4, AL031848.2, TSNARE1, LTO1, ANKRD65, ENSG00000196295, ATP6V1G2, ENSG00000259288, CATSPERG, DUSP9, LINC02453, ATG4A, MUC1, H2BC5, EXOC1, OSBPL7, ARID1A, CARMIL1, CISTR, SRGAP3,
MIR3913-1, ZNF224, ZNF195, CPSF4, NRIP3, AC243571.2, MARCHF8, SLC52A2, AP3B1, R3HCC1, TPM3P9, RTL10, DCP2, ENSG00000226386, KSR1, PRDM10, DNAJC9-AS1, SCRN2, CRYZL2P-SEC16B, TARBP1, MYD88, DRAM2, SLC38A6, AC084018.1, ELMO2,
ENSG00000228917, ENSG00000261431, KATNA1, ENSG00000261553, FTL, CUTC, SURF1, CNNM4, URB2, LINC01547, FILIP1L, KCTD18, SFXN3, CIMIP5, MPHOSPH6, ACADVL, SAP30, SLC22A4, SPRING1, MTERF4, AC087623.2, LINC03146, ANO10, C11orf65, NAA15,
TCTA, RBP4, C3, ENSG00000275646, GGNBP2, IER5, SH3BP2, CPSF6, WNK4, RNA5SP21, CCT6P1, AC145285.3, GINS1, RGN, STK38L, ENSG00000215154, LYZ, PDE4DIP, MIR3188, LRRC71, LINC02410, AFF4, SETD6, MTMR14, SACM1L,
CASC2, GTPBP8, YWHAZ, SIRT3, GSDMA, ENSG00000255568, RAB4A, NIP7, MRPL46, UBR4, MBLAC1, ASAP3, AP001267.2, AMDHD2, XRCC6, NAMPT-AS1, MATCAP2, ENSG00000223473, RPS2P46, COIL, DNAAF3, GCC1, TBL1X, SLC35A3, RPAP2,
TNFSF4, DNAAF19, SH3BGRL3, LRRC23, UVSSA, ARHGEF39, BRINP2, FLJ33534, ENSG00000262583, ENSG00000141979, BRF1, GCGR, PPM1H, LRWD1, PERP, AL117335.1, PA2G4, TMEM170A, TLE1, CALM3, C1D, AC245052.1, COMMD1, PDK3, RNF126,
RNU6-1276P, RCCD1, ENSG00000258591, TBC1D9, AL160291.1, STK17A, FYN, DOLK, ATG4B, SKIDA1, ENSG00000273345, CARS2, ADH4, HNRNPM, TSNAX-DISC1, MADCAM1, CCDC14, PPIL6, TMPO, RASSF7, YIPF2, MPC1, HCG20, ERCC1, FBXO30,
GCC2-AS1, VARS1, TPD52L1, ARG1, IL6ST, AREL1, MAP4K5, SEMA3D, VWA5A, PPP4R3B, AC091045.1, KAZALD1, SLC39A13, LRAT, LRATD2, AL138831.2, DENND4B, RPL34, POLA1, ENSG00000260806, ENSG00000248121, ZNF223, JTB, NF2, NDUFAF6,
CST5, TNKS, MPZL1, ACAA1, C9orf78, CEP295, MCTS1, SEC24A, LAMP2, CDK9, RAD9B, CEBPG, RPS19BP1, ENSG00000197536, ENSG00000233044, RANBP1, ZSWIM4, GHRL, NAMPT, ENSG00000230337, CDK2AP1, SNRNP70, POP5, SGO1, ALKBH1,
SPTBN4, GLTPD2, EXD2, CMTR1, PSMD7-DT, AC231533.1, CCNE2, DLST, ZNF436-AS1, MIR3180-4, ENSG00000254363, ANP32B, PNP, PTPRU, ZNF449, RPRD1B, AC011450.1, THOC7, MDM4, TMEM248, PDS5B, PLA2G12A, CRTAP, LINC02614, LOXL4,
THADA, HRH3, STIM1, DSTN, SNX18, UACA, EPOR, CPSF4L, ATR, COMMD6, MECR, FAM86KP, LOC124904695, TOP2B, PDE4C, PRRT1, COG5, DNAI4, MAP1S, LSM10, SCMH1, RORA-AS1, TTC14, CDS2, FOXJ3,
ENSG00000268750, ELP1, H4C3, BRWD1, ZC3H14, NUDT7, VTRNA1-3, C1orf174, MRPS33, Z93241.1, ATP1A1, SPCS1, CAMSAP3, MARCHF2, ZNF783, TEX264, BRD2, LMNB1, PNKD, UBQLN1

Factor: ZGPAT (zinc finger CCCH-type and G-patch domain containing)
